Transcription factor: TIGD6 (tigger transposable element derived 6)
Species: Homo sapiens
Database: ChEA3 tissue library, other lower GI
Content: genes co-expressed with the factor in samples of this tissue

Co-expressed genes (300):
CTC-359D24.3 SRFBP1 PCDHB16 GEMIN2 AASDH IFT25 EXOSC3 TEX10 DHX29 ZSCAN9 RBM48 DUSP11 IRAK1BP1 GPALPP1 GIN1 MISO1 COIL IFT74 EXTL2 TERF1 ZC2HC1A FBXO4 WDR53 TICAM2 PIGF
ZNF391 EXOC1 AKNAD1 HAUS1 MRPS10 THAP2 PACRGL TBC1D19 TRIM34 SENP7 RP11-546B8.3 ZNF271P HPF1 NDUFAF7 POLR3G ZNF501 TMEM126A IFT81 BTF3L4 UTP23 ICA1L NEK1 KATNA1 LDB2 ARMCX5
SPEF2 TLE4 THAP1 FIP1L1 ABITRAM KCNS2 OR2B6 SLC25A30 LPAR6 VCPKMT SPESP1 PPHLN1 TSTD2 RPL21P135 EXOG CEP57L1 BBS7 PTCHD3 ELP4 MBIP YAE1 C9orf85 TEFM TCEAL7 TTC8
RP11-640N20.6 ZNF138 CDADC1 SYTL4 KBTBD6 TSLIG2 GRK4 RPGRIP1L PSMA3 MSANTD4 EEF1B2P8 MTRF1 ZNF559-ZNF177 ABRAXAS1 ZBED8L RLIG1 DGKE LRRC34 PLA2G7 MED17 PRR3 THAP12P1 BCCIP RP11-792A8.1 RP4-612B15.2
BLOC1S5 AC094019.4 PLA2G4C METTL8 SMIM8 ZNF433 CHURC1 ALG11 GTPBP8 RSF1 PTGR2 NOL8 MED1 GDF11 RBIS RP11-106D4.3 SAMD15 DTWD1 DNAJC24 RP11-460N11.2 CCDC90B ZNHIT6 CEP290 UBE2V2 SRP72
CABCOCO1 C8orf89 DCP1B GPX8 SLFN12 RP11-413E6.11 CTD-2192J16.17 SLC30A8 FRA10AC1 ST7L ZC3H15 CFAP36 SKA2 SPRTN C1orf54 SANBR FAM161A SRSF12 PTCD2 SMIM30 RPAP3 TYW3 RPL17P49 ZNF98 FBXO45
RP11-775B15.3 YIPF5 MTREX KHDC1P1 TAF7L CENPC RP11-15J10.8 ZNF429 ORC5 AC004386.4 C17orf58 SFR1 PSORS1C2 TPT1P12 ZNF625 MIX23 CLK3P2 TMEM70 DAAM1 RPF2 CTD-3222D19.2 AS3MT SPRY3 NAA35 GSTA5
RPP40 IMPG2 ATG12 FCF1 KHDC1 ARL14EP OXSM PABPC5 GSTA4 ZNF230 ATF1 BBIP1 MTNAP1 QPCT VRK2 ZNF570 TMEM237 C3orf49 U2SURP NALF1 ANKRD42 METTL14 AP005901.1 UBLCP1 POGLUT2
COQ3 TAF9B ZNF846 IFTAP C2orf76 BEND6 GLMN RUFY2 TMEM167B TDRD3 ZNF200 RP11-553D4.2 SDHAF4 GORAB ZNF738 HOMER1 ZNF578 DTD2 SRP68P1 PAICSP1 PAK1IP1 CDKL3 NAA16 ZNF559 TM2D1
IFNL1 NUCB2 ZNF595 FAM217A MBLAC2 ZSCAN31 DCTN6 TCEAL8 ZFPM2 UCHL5 CCDC83 CTCFL KATNAL2 POLR3F RP11-341D18.5 SSR3 ZCCHC7 P4HA1 HNRNPA1P56 ARB2A ZNF430 SLC9B2 TRMT10C CFAP20DC CRNKL1
KRR1 MBD4 SOX5 HDAC8 HELQ CLHC1 CDC37L1 H2BW2 ANKRD26 TMEM107 LCA5L AC004893.10 TTC39C PPIL4 TUBE1 SPATA7 NUP42 AC083873.4 ACSS3 AK6 ZFP30 ARL6 ZNF225 KRT40 NAALAD2
ZNF22 JAZF1 HNRNPA1P25 MAGEA10 CPEB1 KIAA1143 SPATA17 RP11-153M7.1 FAM162B TAF1B BRCC3P1 C1orf52 C1orf74 MIX23P1 ZSCAN12P1 FAM151B MTERF3 TM2D3 RP11-64D22.1 CCDC144CP ZNF615 SLC16A12 ACTR6 SLU7 PARPBP
